iModulon: SG_ldrA iModulon
Species: Escherichia coli K-12 MG1655
Database: iModulonDB, dataset precise815
Category: Unknown
Method: independent component analysis of an RNA expression compendium
Expression variance explained: 0.04%

Member genes:
- ldrA (b4419): small toxic polypeptide LdrA [Function unknown]
- rcbA (b1347): Rac prophage; double-strand break reduction protein [Translation, ribosomal structure and biogenesis]
- yniD (b4535): uncharacterized protein YniD
